Organism: Drosophila melanogaster
Source: Alliance of Genome Resources curated wild-type expression

Genes expressed here (11):
- Ama (Amalgam): (embryonic stage 16, immunohistochemistry) PMID:3141062
- anox (anorexia): (larval stage, in situ reporter) PMID:21917925
- ct (cut): (embryonic stage, in situ reporter) PMID:7789769
- Desi (Desiccate): (larval stage, in situ reporter)
- Dll (Distal-less): (embryonic stage 17, in situ reporter) PMID:26472170; (embryonic stage 15, in situ reporter) PMID:26472170; 6 more
- Ir25a (Ionotropic receptor 25a): (third instar larval stage, in situ reporter) PMID:36452407
- l(2)gl (lethal (2) giant larvae): (embryonic stage, immunohistochemistry) PMID:12222562
- lilli (lilliputian): (third instar larval stage, in situ reporter) PMID:11920714
- nub (nubbin): (embryonic stage 12, RNA in situ) PMID:1685891; (embryonic stage, RNA in situ) PMID:1881906
- pdm2 (POU domain protein 2): (embryonic stage, RNA in situ) PMID:1881906; (embryonic stage 12, RNA in situ) PMID:1685891
- Sap47 (Synapse-associated protein 47kD): (third instar larval stage, immunohistochemistry) PMID:21368063

Structure: ventral pharyngeal sense organ
Paired compound sense organ of the labial segment in the larval head, located on the floor of the atrium, anterior to the opening of the salivary duct (Campos-Ortega and Hartenstein, 1997). It is composed of 4 sensilla (Campos-Ortega and Hartenstein, 1997). Sensory neurons travel via the labial nerve and innervate area 2 of the embryonic/larval subesophageal ganglion (Colomb et al., 2007). Neurons of the ventral pharyngeal sense organ and labial organ form a large cluster flanking the salivary duct (Campos-Ortega and Hartenstein, 1997).
Identifier: FBbt:00002719
Synonyms: hypophyse; hypophysis; labial sense organ; labial sensory organ; lbso; LiSO
Parent terms: is a external compound sense organ; is a embryonic/larval head sense organ; part of larval labial sensory complex
